# pilomotor reflex

Organism: Rattus norvegicus
Source: Gene Ontology annotations
Aspect: biological process
Evidence codes: ISO sequence orthology; ISS sequence or structural similarity

The reflex process in which the arrectores pilorum (hair follicle) muscles contract and cause the hair to stand erect.

Genes annotated directly (3):
- Hpn (hepsin): involved in, ISS; ISO
- Npnt (nephronectin): involved in, ISO
- Adra1a (adrenoceptor alpha 1A): involved in, ISO

Identifier: GO:0097195
Synonyms: goosebump reflex; horripilation; piloerection
Parent terms: is a reflex
